Organism: Mus musculus
Source: miEAA, GO Annotations indirect mature

microRNAs (3):
mmu-let-7b-5p, mmu-miR-370-3p, mmu-miR-5046

microRNA set: renal tubular secretion (GO:0097254)
